Organism: Mus musculus
Source: RegNetwork

Targets (42):
Irak1, Psen2, Poglut1, Dlk1, Pofut1, Numbl, Dll4, Dvl3, Hey1, Mfng, Dtx3l, Lfng, Rfng, Aph1a, Numb, Adam17, Dtx1, Aph1c, Dtx3, Dll3, Ncstn, Aph1b, Snw1, Psen1, Psenen,
Rbpjl, Jag1, Dtx2, Dvl2, Rbpj, Dll1, Dtx4, Maml1, Prop1, Notch3, Jag2, Maml3, Dvl1, Hes5, Notch1, Notch4, Adam10

Regulator: Notch2 (notch 2)
